Disease: MEGF10-related myopathy
Species: Homo sapiens
Database: GenCC gene-disease validity submissions
Identifier: MONDO:0013731

Genes (1):
- MEGF10 (multiple EGF like domains 10): definitive (autosomal recessive, ClinGen) PMID:18056409 PMID:22101682; strong (autosomal recessive, Labcorp Genetics (formerly Invitae)) PMID:22101682 PMID:22371254; supportive (autosomal recessive, Orphanet) PMID:22101682 PMID:23453856; definitive (autosomal recessive, G2P) PMID:17236770 PMID:22101682; 1 more
